Organism: Dictyostelium discoideum
Source: Gene Ontology annotations
Aspect: biological process
Evidence codes: IEA electronic annotation

Genes annotated directly: involved in, IEA (7):
- DDB_G0272486 (Arf guanyl-nucleotide exchange factor)
- DDB_G0273101 (SEC7-like domain-containing protein)
- DDB_G0273831 (SEC7-like domain-containing protein)
- DDB_G0279241 (Arf guanyl-nucleotide exchange factor)
- DDB_G0290369 (Arf guanyl-nucleotide exchange factor)
- DDB_G0290771 (Arf guanyl-nucleotide exchange factor)
- secG (Arf guanyl-nucleotide exchange factor)

GO term: regulation of ARF protein signal transduction
Any process that modulates the frequency, rate or extent of ARF protein signal transduction.
Identifier: GO:0032012
Parent terms: is a regulation of small GTPase mediated signal transduction
Regulates: regulates ARF protein signal transduction
